histone H4K5 acetyltransferase activity
Xenopus tropicalis, Gene Ontology annotations

Catalysis of the reaction: acetyl-CoA + histone H4 L-lysine (position 5) = CoA + histone H4 N6-acetyl-L-lysine (position 5).

Identifier: GO:0043995
Synonyms: histone acetylase activity (H4-K5 specific); histone acetyltransferase activity (H4-K5 specific); histone lysine N-acetyltransferase activity (H4-K5 specific)
Parent terms: is a histone H4 acetyltransferase activity
Aspect: molecular function
Evidence codes: ISS sequence or structural similarity

Genes annotated directly (1):
- meaf6 (MYST/Esa1-associated factor 6): contributes to, ISS
